nonsyndromic aplasia cutis congenita
Rattus norvegicus, Alliance of Genome Resources disease annotations

A skin disease characterized by localized areas of missing skin that resemble ulcers or oopen wounds in new borns and that has material basis in heterozygous mutation in the BMS1 gene on chromosome 10q11.

Identifier: DOID:0080661
Synonyms: BMS1-RELATED CONDITION
Parent terms: is a ectodermal dysplasia
Evidence codes: IEA electronic annotation

Associated genes (1):
- Bms1 (BMS1 ribosome biogenesis factor): implicated via orthology, IEA based on BMS1 (Hsa)
